# Neurological Ventriculitis

Organism: Homo sapiens
Source: Harmonizome dataset DisGeNET Gene-Disease Associations
Set type: disease
Association: gene-disease associations curated from genetic association studies
Measurement: genetic association by data aggregation from genome-wide association and other genetic association studies

Genes (10):
TLR4, IL1B, PLAT, MYD88, CRP, IFNG, IL6, CSF2, LAMC2, TNF

Link: https://www.disgenet.org/browser/0/1/0/C1455718
